Organism: Rattus norvegicus
Source: Rat Genome Database disease ontology annotations
Evidence codes: ISO sequence orthology

Genes annotated directly (1):
- Pex10 (peroxisomal biogenesis factor 10): ISO from OMIM; ISO from ClinVar PMID:10862081

Disease: peroxisome biogenesis disorder 6A
A Zellweger syndrome that has material basis in homozygous or compound heterozygous mutation in the PEX10 gene on chromosome 1p36.
Identifier: DOID:0080481
Synonyms: PBD6A; Peroxisome Biogenesis Disorder 6A (Zellweger)
Parent terms: is a peroxisomal biogenesis disorder; is a Zellweger syndrome
